Organism: Drosophila melanogaster
Source: ChIP-Atlas target genes
Method: ChIP-seq peaks within 1 kb of the transcription start site, averaged over public experiments; at most 1,000 genes are listed

Genes ranked by mean peak score (1000):
ORY, Rbp1-like, CG4049, CG3253, CG43448, Ih, CG14892, Rac2, mtd, PAN2, AIMP1, CG5916, Mic26-27, FAM21, CG11180, ro, T48, SP1173, CG8950, Mov10, c12.2, c12.1, shot, CG14990, LpR2,
CG43711, mew, CG15742, gus, sick, grsm, Spc25, Axs, Dfd, CG6420, CG14244, wg, Vsx2, mRpL13, CG10602, Plp, pum, jing, caup, CheB93b, unc-4, CG6023, robo2, Esyt2, Cftr,
dachs, D, lbe, msi, smash, esg, Meltrin, cad, ap, Pex1, LanB2, Or71a, CG45263, CG1142, Atox1, Toll-7, Tl, toc, ome, Vsx1, bbg, Sox21b, nclb, CG30016, CG30015, Ptx1,
P58IPK, hppy, CG34347, CheA29a, CG31279, Sfxn1-3, Fas3, ey, CenG1A, Tmem18, DUBAI, rho, CG33181, CG31145, Vha16-5, Pgant9, CG12299, Smg5, Ance, Sp1, CG32982, Pde11, frtz, raw, fz,
bab2, Echs1, dlp, RecQ5, oc, CG8861, CG34253, PAN3, CG32486, pb, caps, edl, luna, cpo, noc, mtgo, Eip75B, pyr, CG13917, Elp6, Tlk, Dic1, nub, Sec8, elB,
tai, bi, kek1, ND-B14.5B, tup, Alh, Rala, Fem-1, Cyp9c1, CG42663, sog, alpha-Est3, alpha-Est2, grn, CG8249, Hsp70Bbb, comm, MEP-1, HmgZ, CG42245, MYPT-75D, Der-1, l(3)73Ah, glob1, CG32163,
rgn, Mrp4, abd-A, Dyrk2, btd, SKIP, CLIP-190, CG9932, L, disco, CG33453, tun, sowah, Hers, Spn88Eb, Mau2, Fas2, FER, Hsp70Bb, Doc2, Ten-m, exex, cv-2, kuz, Timp,
CG5510, LpR1, C15, CG4627, CG12290, AQP, otp, H15, GstE12, glec, so, RapGAP1, Ptp10D, Pde8, CG5292, Dscam1, vvl, mgl, Kpc2, hrg, alien, Try29F, CG18661, sky, mfr,
jbug, Tsp66E, Vha68-2, Taf7, Pep, Gbs-70E, EMC1, stl, CycB, mura, Hsp70Bc, pod1, C3G, btsz, CG31637, CG11788, CG10444, chinmo, sra, Bin1, cnc, B-H2, CG31038, Ac76E, vg,
Sap47, Dr, Fbxl4, Dus2, Su(var)2-HP2, Sec61beta, CG11771, CG42788, Optix, Nrt, trn, inv, emc, sens-2, car, Grip84, CG3407, rut, Mgat1, Glyp, CG43308, asrij, YME1L, pyd, Myo31DF,
CG6094, geko, heph, CG2003, nahoda, LysB, Gli, SoxN, pdm3, Ugt316A1, Sfxn2, Lrr47, Fatp1, tweek, osi, mid, comm2, Lim1, srp, Mnr, Dll, pk, RpL11, Grip71, Faf2,
E23, B4, Awh, rols, Snoo, CG7231, Nuak, ss, Lrch, mbl, bark, Fhos, CG10098, retn, eyg, CG31743, sr, CG46339, TER94, Psc, Hsp70Ba, CG6465, Ubi-p63E, Doc1, Eip74EF,
CG9896, cv-c, Wdr62, lab, wun, Pvr, Lasp, Dab, CG43954, dve, ems, Indy, tey, Thor, sfl, Vps8, Shrm, Msp300, CG3744, CG31381, CG11089, wgn, neur, spri, Duox,
chn, klar, CG6287, Prosap, E5, CG33144, trh, bnl, otk2, KP78b, KP78a, Tsp42Ef, nrv1, Zasp52, Rme-8, CG8034, dac, zfh1, Sema5c, pnt, GstS1, rib, Gsc, pxb, Rtnl1,
Bulli, CG10147, CG42806, ab, Rsbp15, CG4860, NetA, opa, Rab30, Caper, CG7920, Doc3, cic, RhoL, Lac, ssp2, Nxf3, Meics, disco-r, S6KL, Epg5, Atpalpha, slp1, CG17834, tutl,
salm, CG3164, InR, CG11342, ACOX1, CG5853, CG1146, RpL18A, MESR4, Df31, en, Girdin, MnM, sob, beta-Man, RhoGAP71E, CG7656, gsb-n, mub, ara, Gdap2, 18w, dar1, cora, Itpr,
pnr, jdp, grnd, CG3655, CG10283, tal-AA, tal-3A, tal-2A, tal-1A, Socs16D, CG32196, yki, Gpat4, nmo, Pop4, Sod3, CG15611, ctp, AdamTS-A, SNF4Agamma, GEFmeso, CG42697, fz2, MCU, Reck,
Fntb, PGRP-LF, su(w[a]), Mapmodulin, Rcd2, nkd, tna, bmm, Tdrd3, Jra, CG11629, kn, sdt, dl, rdx, ush, Nrg, CG8306, CG42238, melt, skd, Sema2b, klu, fj, Vps33B,
Fur1, Nost, Cpsf160, Asx, Gip, raskol, p38b, GlcAT-S, DCTN4-p62, CG9008, Cyp28d1, Ugt302C1, IP3K1, for, kek5, Sfmbt, CG5439, CG43925, unpg, Sec61alpha, Daxx, CG13506, CG4174, CG13380, Scr,
Abd-B, salr, Eip78C, CG43051, DIP-epsilon, CG13982, Spn42Da, siz, CG17124, chico, tin, stan, goe, CG9467, CG8526, CG5515, Sf3a1, Irc, NetB, B-H1, blot, lbl, fd96Cb, Mdh1, Cnot4,
bun, lmgB, lmgA, Rtf1, scyl, Kpc1, CG42542, olf413, Polr2F, form3, drl, SLC5A11, aus, MrgBP, Ggamma1, fw, Sesn, CG46429, tkv, qsm, Ncc69, sli, Best1, sktl, insc,
CG33632, snRNP-U1-C, hyx, gukh, Top2, CG31176, CG13784, CG10026, rau, Utx, CG10527, rpr, Svil, Oatp74D, Trim9, rtet, Sec15, NK7.1, Orp8, aralar1, Rbfox1, CG31183, obst-B, Rpp20, COX6B,
CG33932, CG18809, CycA, CG14207, toy, dnc, Tim10, Ppcdc, Mob2, CG42497, CG42496, sano, Pten, Baldspot, imd, Dp1, boca, Vps13, Fbxl7, Ziz, Cad96Ca, CG4259, CG13654, mam, CG32137,
step, Tollo, Cipc, sdk, lz, al, EcR, odd, SWIP, CG9915, slmo, IPIP, CG34179, iPLA2-VIA, Ciz1, fkh, TppII, ND-MWFE, CG30089, Mmp1, ec, Glut4EF, CG46467, twz, Pdcd4,
CG6847, tfc, nuf, Sarm, Sugb, Sema1a, mRpS6, Cip4, CHKov1, oys, COX7C, Ser, Best2, crb, CG5715, CG42354, tapas, CG12828, spg, osp, Trf2, Apc, unc-5, plum, betaTub60D,
CG1764, CG1622, ps, byn, sprt, TBPH, Hr39, His2B:CG33868, DCTN1-p150, Poxn, CG33170, Pino, Piezo, CG43759, Acbp1, eya, Pdss2, oaf, Tie, Slh, CG11353, THADA, Gpdh1, CG42353, tko,
Tpst, CG46311, gsb, Myd88, CG8611, mad2, dally, Tep2, CG1532, vari, mfas, CG46398, drongo, wdp, kni, hth, RpS12, CG33229, Adk2, chk, CG45092, CG43658, Sfp26Ad, His4:CG33909, His4:CG33905,
His4:CG33903, His4:CG33901, His4:CG33889, His4:CG33887, His4:CG33885, His4:CG33883, His4:CG31611, CG15097, CG15082, CG14450, CG11367, CG6040, vir-1, Cdc14, psidin, ftz-f1, PIG-L, ct, Obp28a, lbk, CG10731, dsx, CG6833, vn, gcm,
dysf, dpy, Pvf2, side-V, hdly, tsl, mwh, mthl2, TM9SF3, Scm, Sb, His2B:CG33908, His2B:CG33906, His2B:CG33900, His2B:CG33888, His2B:CG33886, His2B:CG33884, His2B:CG33880, His2B:CG33878, His2B:CG33870, Dh44, Pdk1, yuri, Su(z)2, His2B:CG33910,
His2B:CG33902, ben, fray, Irp-1A, Cln7, mld, CG13252, RpS21, Kr, Cad99C, CG7120, CG15822, CG17672, Pcif1, CG3036, sbb, CG7896, Btk, Pak, CG8036, CG32301, CG6959, tsh, CG44325, CG10348,
kibra, PhKgamma, Hsp60A, CG42446, CG17931, Pkn, sut1, slv, hry, Josd, Gmap, stx, ras, AMPdeam, p, eg, be, MetRS-m, Vps13D, His2B:CG33904, His2B:CG33898, His2B:CG33896, His2B:CG33894, His2B:CG33892, His2B:CG33890,
CG10973, tud, foxo, wun2, mirr, Idh, Lmpt, CG42524, Sumo, CG42747, zormin, pAbp, l(1)G0320, RpS28b, RpS28a, RhoGAP68F, ND-SGDH, Mgat2, CG4267, Axn, fd102C, CG15365, CG42673, CG31522, Dad,
Ccdc85, CG14830, bin3, CG13893, Spn, Polr2H, Exn, CG11247, jar, CG10939, prd, aop, Atet, pdgy, l(1)G0469, Prp16, His2B:CG17949, zfh2, Inx2, Hph, Sin1, RNASEK, Ppa, CG30377, CG17385,
His2A:CG33865, His2A:CG33862, His2A:CG33850, His2A:CG33847, His2A:CG33844, His2A:CG33841, His2A:CG33838, His2A:CG33835, His2A:CG33832, CG9436, simj, bves, Stt3A, SMC1, Hsp68, CG31626, mbc, Nup98-96, Chsy, CG8419, Fatp3, CG8366, Vti1b, Vha100-2, Pvf1,
Orai, hts, Smurf, CalpA, CG30105, fz3, CG10211, Der-2, CG8833, LanB1, CG7029, CG5004, Pdp1, Lsd-2, G9a, Cyp6a9, Cyp6a20, CG3038, OdsH, Itgbn, CG44774, RpL38, Not1, EndoA, Nt5c,
CG14292, MED25, Hs6st, lola, sgl, mRpS26, Gyf, CG13698, lawc, Mks1, CG40045, mdu, Gale, cindr, Fuca, numb, heca, CG8321, sns, Pka-R2, CG6785, apt, Ugt36D1, Bx, gek,
enok, Ets98B, CG5953, CG13476, haf, Cand1, Hil, CG9945, CG5835, sd, RpL15, RhoU, Naxe, red, corto, Tet, Tpi, Poxm, chrb, SMC5, Hr3, CRIF, CG46321, rgr, Lnpk,
CG34021, Obp99b, CG14982, Enoph, CG10863, ko, dnr1, Mettl3, KrT95D, scb, Cad74A, wmd, msl-1, miple2, levy, fax, Serinc, CG2246, CG10336, osa, dikar, path, inaE, RpL31, CG12929,
FASN1, Dh44-R2, nrv2, Srrm1, SPoCk, CG6966, p130CAS, CG11034, smp-30, jvl, drn, CG31493, kay, CG30195, CG2852, CG11714, Ip6k, Nup93-1, Clic, Nedd4, LRP1, His3:CG33866, His3:CG33863, His3:CG33860, His3:CG33857,
His3:CG33854, His3:CG33851, His3:CG33848, His3:CG33845, His3:CG33842, His3:CG33839, His3:CG33836, His3:CG33833, His3:CG33830, His3:CG33827, His3:CG33824, His3:CG33821, His3:CG33818, His3:CG33815, His3:CG33812, His3:CG33809, His3:CG33806, His3:CG33803, His3:CG31613, CG14757, Arc1, tacc, CG14253, otk

Factor: Su_z_12
